Organism: Gallus gallus
Source: Gene Ontology annotations
Aspect: biological process
Evidence codes: IEA electronic annotation; ISS sequence or structural similarity

Genes annotated directly (2):
- INHBA (inhibin beta A subunit): involved in, IEA; ISS
- TCF21 (transcription factor 21): involved in, ISS

Genes annotated directly: involved in, IEA (10):
EPHB2 EPHB3 OSR1 INTU FOXE1 CHD7 PKDCCA WDPCP GABRB3 BCOR

Further genes annotated to more specific terms (4):
- TGFB2 (transforming growth factor beta 2)
- SOX11 (SRY-box 11)
- WNT8A (Wnt family member 8A)
- WNT11 (Wnt family member 11)

GO term: roof of mouth development
The biological process whose specific outcome is the progression of the roof of the mouth from an initial condition to its mature state. This process begins with the formation of the structure and ends with the mature structure. The roof of the mouth is the partition that separates the nasal and oral cavities.
Identifier: GO:0060021
Synonyms: palatum development
Parent terms: is a animal gross anatomical part developmental process
Child terms with annotated genes: secondary palate development (6); primary palate development (1)
